microRNA set: PDE1B
Species: Homo sapiens
Database: miEAA, miRTarBase mature

microRNAs (19):
hsa-miR-3064-5p hsa-miR-6764-3p hsa-miR-4273 hsa-miR-330-5p hsa-miR-5701 hsa-miR-6504-5p hsa-miR-664a-5p hsa-miR-4794 hsa-miR-3191-5p hsa-miR-6824-3p hsa-miR-5088-3p hsa-miR-326 hsa-miR-1248 hsa-miR-7156-5p hsa-miR-518c-5p hsa-miR-149-5p hsa-miR-2117 hsa-miR-4677-5p hsa-miR-6739-3p
